Gene set: myoblast fusion (GO:0007520)
Species: Drosophila melanogaster
Database: FlyEnrichr library GO Biological Process GeneRIF
Set type: genes linked to the term through PubMed papers that mention both

Genes (13):
CycE, ewg, dia, Hem, Arp3, vg, WASp, arm, foi, lbe, wg, Arp2, SCAR
